# MAST3 (microtubule associated serine/threonine kinase 3)

Organism: Homo sapiens
Source: KEA3, prePPI library
Content: binding partners predicted by PrePPI

Interacting proteins (464):
AAK1, ABI1, ABL1, ABL2, ACAP1, ACVR1B, AKT1, AKT2, AKT3, ANK1, ANK2, ANKDD1A, ANKFY1, ANKK1, ANKRD34A, ANKRD34B, ANKRD37, ANKRD52, ANKRD65, ANKS1A, ANKS3, ANKS4B, APOL2, APP, ARAF,
ARRB2, ASB18, ASB6, ASB8, ATP5F1B, AURKA, AURKC, BCORL1, BMPR2, BMX, BRAF, BRSK1, BRSK2, BTK, BTRC, C1QBP, CALU, CAMK1, CAMK1D, CAMK2A, CAMK2B, CAMK2D, CAMK2G, CAMK4, CAMKK1,
CAMKK2, CAMKV, CAMTA2, CARD14, CASK, CCNA2, CCNB1, CCND1, CCND3, CCNF, CCNT1, CCNY, CCNYL1, CD8A, CDC42BPA, CDC42BPB, CDC42BPG, CDK1, CDK10, CDK11A, CDK11B, CDK13, CDK14, CDK16, CDK18,
CDK2, CDK20, CDK4, CDK5, CDK5R1, CDK5R2, CDK6, CDK9, CDKL2, CDKL3, CDKN2A, CHEK1, CHUK, CIT, CKAP4, CLK2, CLK3, CLK4, CNKSR3, CNPPD1, CNTNAP4, COBL, CSK, CSNK1A1, CSNK1D,
CSNK1E, CSNK1G1, CSNK1G2, CSNK2A1, CSNK2A2, CSNK2A3, CSNK2B, CUL3, CYTIP, DAPK1, DAPK2, DAPK3, DCLK1, DCLK2, DDX21, DDX5, DGKZ, DMPK, DRG1, DSTYK, DVL1, DVL2, DVL3, DYRK1A, DYRK1B,
EGFR, EIF2A, EIF2AK2, EIF2AK4, EIF2S1, EIF2S2, EP300, EPHB2, EPHB6, ERBB3, ERBB4, ERN1, ERN2, ESPN, ESPNL, EZR, FBXW11, FEM1A, FES, FGFR2, FGR, FYN, GAB2, GAK, GIT2,
GNAI2, GNB1, GNB2, GRB2, GRK2, GRK3, GRK4, GRK5, GRK6, GSK3A, GSK3B, GUCY2C, HCK, HDAC1, HIPK3, HIPK4, HNRNPA0, HNRNPM, HSP90AA1, HSP90AB1, HSPA4, HSPA8, IGF1R, IKBKB, IKBKE,
ILK, INPP5D, INSR, INVS, IRAK1, IRAK2, IRAK4, IRS2, ITK, JAK1, JAK2, JAK3, KALRN, KIDINS220, KIT, KSR1, KSR2, LATS1, LATS2, LCK, LILRB1, LIMK1, LIMK2, LMNA, LMTK1,
LRRC59, LRRK1, LRRK2, LTK, LYN, MADD, MAGIX, MAK, MAP2K1, MAP2K2, MAP2K3, MAP2K5, MAP2K6, MAP2K7, MAP3K1, MAP3K10, MAP3K11, MAP3K13, MAP3K14, MAP3K2, MAP3K20, MAP3K21, MAP3K3, MAP3K4, MAP3K5,
MAP3K6, MAP3K7, MAP3K8, MAP3K9, MAP4K1, MAP4K2, MAP4K3, MAP4K4, MAP4K5, MAPK1, MAPK11, MAPK12, MAPK14, MAPK15, MAPK3, MAPK6, MAPK7, MAPK8, MAPK8IP3, MAPKAPK2, MAPKAPK3, MAPKAPK5, MARK1, MARK2, MARK3,
MARK4, MAST1, MAST2, MAST4, MASTL, MATK, MELK, MIB2, MINK1, MKNK1, MKNK2, MOK, MPP7, MRPS31, MSN, MYLK, NCF4, NEK10, NEK3, NEK6, NEK8, NEK9, NFKB2, NFKBID, NHERF1,
NHERF4, NLK, NOS1, NOTCH1, NOTCH3, NOTCH4, NRBP1, NRBP2, NTRK1, NUAK2, OXSR1, PAK1, PAK2, PAK3, PAK4, PAK6, PAN2, PARD3, PARP1, PCBP1, PDGFRA, PDGFRB, PDLIM4, PDPK1, PDPK2P,
PDZD11, PDZD4, PDZD7, PDZD8, PDZK1P1, PDZRN4, PEAK1, PHACTR3, PHKG1, PHKG2, PICK1, PIK3R4, PIM1, PKMYT1, PKN1, PKN3, PKP2, PKP3, PLA2G6, PLK1, PLK2, PLK3, PLK5, PNCK, POLR2F,
PPP1R12A, PPP1R12B, PPP1R12C, PPP1R16A, PPP1R27, PPP6C, PRAG1, PRKAA1, PRKAA2, PRKAB1, PRKAB2, PRKACA, PRKACB, PRKACG, PRKAG1, PRKAR1B, PRKAR2A, PRKAR2B, PRKCA, PRKCB, PRKCD, PRKCE, PRKCG, PRKCH, PRKCI,
PRKCQ, PRKCZ, PRKD1, PRKD2, PRKG1, PRKG2, PRP4K, PRPSAP2, PSKH1, PTEN, PTK2, PTK2B, PTK6, PYM1, RAD23B, RAF1, RET, RIPK3, ROCK1, ROCK2, ROR1, RPL37, RPS21, RPS6KA1, RPS6KA2,
RPS6KA3, RPS6KA4, RPS6KA5, RPS6KA6, RPS6KB1, RPS6KB2, RTRAF, SBK2, SCYL1, SFN, SGK1, SGK2, SGK3, SHANK3, SHC1, SIK1, SIK2, SIK3, SIPA1, SLK, SMAD3, SNRK, SPEG, SQSTM1, SRC,
SRPK1, SRPK2, STAT1, STAT3, STK10, STK11, STK17B, STK24, STK25, STK26, STK32B, STK32C, STK33, STK36, STK38, STK38L, STK4, STK40, STRADA, STRN4, SUMO1, SYK, SYNPO2, TAMALIN, TAOK1,
TAOK2, TAOK3, TBCK, TEC, TESK1, TESK2, TEX14, TGFBR1, TGFBR2, TLK1, TLK2, TNIK, TNK2, TNNI3K, TRAF2, TRIB1, TRIB2, TRIB3, TRIM28, TSSK2, TTBK2, TYK2, ULK1, ULK2, VARS1,
VRK3, WNK2, WNK3, XRCC5, XRCC6, YBX3, YWHAB, YWHAE, YWHAG, YWHAH, YWHAQ, YWHAZ, ZAP70, ZC3HAV1
